# hyper IgE recurrent infection syndrome 4

Organism: Mus musculus
Source: Alliance of Genome Resources disease annotations
Evidence codes: IEA electronic annotation

A hyper IgE syndrome that has material basis in homozygous mutation in the IL6ST gene on chromosome 5q11.

Associated genes (1):
- Il6st (interleukin 6 signal transducer): implicated via orthology, IEA based on IL6ST (Hsa)

Identifier: DOID:0080596
Synonyms: HIES4
Parent terms: is a autosomal recessive disease; is a hyper IgE syndrome
